microRNA set: LGMN
Species: Homo sapiens
Database: miEAA, NPInter mature

microRNAs (25):
- hsa-miR-1224-3p
- hsa-miR-1260a
- hsa-miR-1260b
- hsa-miR-1323
- hsa-miR-148b-3p
- hsa-miR-1827
- hsa-miR-2115-3p
- hsa-miR-3065-3p
- hsa-miR-3184-5p
- hsa-miR-373-3p
- hsa-miR-423-3p
- hsa-miR-4268
- hsa-miR-4277
- hsa-miR-485-3p
- hsa-miR-495-3p
- hsa-miR-516a-3p
- hsa-miR-516b-3p
- hsa-miR-548o-3p
- hsa-miR-548v
- hsa-miR-593-3p
- hsa-miR-616-3p
- hsa-miR-642a-5p
- hsa-miR-650
- hsa-miR-665
- hsa-miR-92a-2-5p
